# pulmonary alveolar proteinosis

Organism: Drosophila melanogaster
Source: Alliance of Genome Resources disease annotations
Evidence codes: IEA electronic annotation

A lung disease that is characterized by abnormal accumulation of surfactant occurs within the alveoli, interfering with gas exchange.

Associated genes (8):
- Abca3 (ATP binding cassette subfamily A member 3): implicated via orthology, IEA based on ABCA3 (Hsa), Abca3 (Mmu)
- CG31213 (uncharacterized protein): implicated via orthology, IEA based on ABCA3 (Hsa)
- CG42816 (uncharacterized protein): implicated via orthology, IEA based on ABCA3 (Hsa), Abca3 (Mmu)
- CG6052 (uncharacterized protein): implicated via orthology, IEA based on ABCA3 (Hsa), Abca3 (Mmu)
- CG8908 (uncharacterized protein): implicated via orthology, IEA based on ABCA3 (Hsa), Abca3 (Mmu)
- lectin-24A (lectin-24A): marker via orthology, IEA based on SFTPD (Hsa)
- MetRS (Methionyl-tRNA synthetase): implicated via orthology, IEA based on MES1 (Sce)
- Sap-r (Saposin-related): marker via orthology, IEA based on SFTPB (Hsa) | implicated via orthology, IEA based on SFTPB (Hsa)

Identifier: DOID:12120
Synonyms: Pulmonary Alveolar Proteinoses
Parent terms: is a lung disease
